GO term: inositol monophosphate 3-phosphatase activity
Species: Rattus norvegicus
Database: Gene Ontology annotations
Description: Catalysis of the reaction: 1D-myo-inositol 3-phosphate + H2O = myo-inositol + phosphate.
Identifier: GO:0052832
Parent terms: is a inositol monophosphate phosphatase activity
Aspect: molecular function
Evidence codes: EXP inferred from experiment; IEA electronic annotation; ISO sequence orthology

Genes annotated directly (2):
- Impa2 (inositol monophosphatase 2): enables, ISO
- Impa1 (inositol monophosphatase 1): enables, EXP PMID:9462881; IEA; ISO
